# Tnks2

Organism: Mus musculus
Source: miEAA, NPInter mature

microRNAs (45):
- mmu-miR-106a-5p
- mmu-miR-106b-3p
- mmu-miR-1197-3p
- mmu-miR-125b-2-3p
- mmu-miR-141-3p
- mmu-miR-15a-3p
- mmu-miR-17-3p
- mmu-miR-183-3p
- mmu-miR-191-3p
- mmu-miR-1948-3p
- mmu-miR-1971
- mmu-miR-1981-5p
- mmu-miR-1a-3p
- mmu-miR-200a-3p
- mmu-miR-206-3p
- mmu-miR-20a-3p
- mmu-miR-20b-3p
- mmu-miR-21a-3p
- mmu-miR-224-5p
- mmu-miR-23a-3p
- mmu-miR-23b-3p
- mmu-miR-291a-3p
- mmu-miR-294-3p
- mmu-miR-295-3p
- mmu-miR-302a-3p
- mmu-miR-302b-3p
- mmu-miR-302d-3p
- mmu-miR-320-3p
- mmu-miR-322-3p
- mmu-miR-434-3p
- mmu-miR-465a-3p
- mmu-miR-465b-3p
- mmu-miR-465c-3p
- mmu-miR-466g
- mmu-miR-490-3p
- mmu-miR-6240
- mmu-miR-6349
- mmu-miR-6382
- mmu-miR-6383
- mmu-miR-669g
- mmu-miR-680
- mmu-miR-684
- mmu-miR-883a-3p
- mmu-miR-9-3p
- mmu-miR-93-3p
